# UCAAGUA

Organism: Rattus norvegicus
Source: miEAA, miRBase Seed family mature

microRNAs (2):
rno-miR-26a-5p, rno-miR-26b-5p
